# NONHSAG022255

Organism: Homo sapiens
Source: miEAA, NPInter mature

microRNAs (8):
- hsa-miR-23c
- hsa-miR-130a-3p
- hsa-miR-299-3p
- hsa-miR-23a-3p
- hsa-miR-7-2-3p
- hsa-miR-154-3p
- hsa-miR-23b-3p
- hsa-miR-186-3p
